microRNA set: Mmp25
Species: Mus musculus
Database: miEAA, miRTarBase mature

microRNAs (19):
- mmu-miR-10a-5p
- mmu-miR-10b-5p
- mmu-miR-1195
- mmu-miR-1199-5p
- mmu-miR-139-5p
- mmu-miR-1896
- mmu-miR-1933-3p
- mmu-miR-1953
- mmu-miR-3074-2-3p
- mmu-miR-3082-5p
- mmu-miR-3089-5p
- mmu-miR-3100-5p
- mmu-miR-339-5p
- mmu-miR-431-5p
- mmu-miR-450b-3p
- mmu-miR-5135
- mmu-miR-669e-5p
- mmu-miR-706
- mmu-miR-804
